Relations of Homo sapiens CSKMT in curated interaction databases, through Pathway Commons

CSKMT interacts with BPIFA1 (IntAct/BioGRID) [PMID 32296183]; KRTAP11-1 (IntAct/BioGRID) [PMID 32296183]; KRTAP13-2 (IntAct/BioGRID) [PMID 32296183]; KRTAP19-6 (IntAct/BioGRID) [PMID 32296183]; STK16 (IntAct/BioGRID) [PMID 32296183]; TEKT5 (IntAct/BioGRID) [PMID 32296183]; VIRMA (BioGRID) [PMID 29507755].